Organism: Schizosaccharomyces pombe
Source: Gene Ontology annotations
Aspect: molecular function
Evidence codes: IBA biological aspect of ancestor; IEA electronic annotation; IMP mutant phenotype; ISS sequence or structural similarity

Genes annotated directly (1):
- egt1 (ergothioneine biosynthesis protein Egt1): enables, IMP PMID:24828577; IEA; ISS; IBA

GO term: L-histidine N(alpha)-methyltransferase activity
Catalysis of the reaction: L-histidine + 3 S-adenosyl-L-methionine <=> 3 H(+) + hercynine + 3 S-adenosyl-L-homocysteine. This reaction is the addition of three methyl groups to L-histidine to form N-alpha,N-alpha,N-alpha-trimethyl-L-histidine (also known as hercynine).
Identifier: GO:0052706
Synonyms: histidine methyltransferase activity; histidine N-methyltransferase activity; histidine-alpha-N-methyltransferase activity; S-adenosyl-L-methionine:L-histidine alpha-N-methyltransferase activity; S-adenosyl-L-methionine:L-histidine Nalpha-methyltransferase activity
Parent terms: is a S-adenosylmethionine-dependent methyltransferase activity
